inavolisib
Homo sapiens, Probes & Drugs

Targets (5):
- PIK3CD (phosphatidylinositol-4,5-bisphosphate 3-kinase catalytic subunit delta): inhibitor; biochemical pActivity 7.91
- PIK3CA (phosphatidylinositol-4,5-bisphosphate 3-kinase catalytic subunit alpha): inhibitor; biochemical pActivity 10.47; cellular pActivity 7.72; drug target
- PIK3CB (phosphatidylinositol-4,5-bisphosphate 3-kinase catalytic subunit beta): inhibitor; biochemical pActivity 7.0
- PIK3CG (phosphatidylinositol-4,5-bisphosphate 3-kinase catalytic subunit gamma): inhibitor; biochemical pActivity 7.74
- PIK3R2 (phosphoinositide-3-kinase regulatory subunit 2): biochemical pActivity 7.0
